GOBP_NADPPLUS_METABOLIC_PROCESS
Homo sapiens, MSigDB 2026.2.Hs, GO biological process

NADP+ metabolic process

Exact source: GO:0006739

Members (39):
ACACB, ACO1, ALDH1L1, ALDH1L2, ALDOB, DERA, FMO2, G6PD, H6PD, HNF1A, IDH1, IDH2, MDH1, ME1, ME2, MLST8, MTOR, NADK, NAMPT, NMNAT2, NNT, NOCT, NOX1, NUDT12, NUDT17,
PC, PGD, PGLS, PRPS2, RBKS, RPE, RPEL1, RPIA, RPTOR, SHPK, TALDO1, TIGAR, TKT, TP53
